Organism: Drosophila melanogaster
Source: Alliance of Genome Resources disease annotations
Evidence codes: IEA electronic annotation

Associated genes (1):
- sug (sugarbabe): implicated via orthology, IEA based on GLIS2 (Hsa), Glis2 (Mmu)

Disease: nephronophthisis 7
A nephronophthisis that has material basis in homozygous mutation in the GLIS2 gene on chromosome 16p13.
Identifier: DOID:0111116
Synonyms: NPHP7
Parent terms: is a nephronophthisis
